cartilage (part 2 of 2)
Mus musculus, Alliance of Genome Resources curated wild-type expression

Identifier: EMAPA:32730
Parent terms: is a connective tissue
Child terms with annotated genes: respiratory system cartilage (159); articular cartilage (80); hyaline cartilage (2); cartilage primordium of future spinous process (1); sensory organ cartilage (528); rib cartilage (64); elastic cartilage (3); cranial cartilage (3)
Aspect: anatomical structure
Further genes annotated only to more specific terms: 586

Genes expressed here, continued:
- Marchf3: (TS28, knock-in reporter) PMID:24194600
- Flna: (TS22, RNA in situ) PMID:10679933
- Dcaf10: (TS28, knock-in reporter) PMID:24194600
- Hk3: (TS22, RNA in situ) PMID:17626619
- Fgf18: (TS27, RT-PCR) PMID:19906842
- Btg3: (TS20, RNA in situ) PMID:9632145
- Trip13: (TS28, knock-in reporter) PMID:24194600
- Ilk: (TS28, knock-in reporter) PMID:24194600
- Hmga1: (TS28, knock-in reporter) PMID:24194600
- Ckap4: (TS28, knock-in reporter) PMID:24194600
- Gfpt1: (TS28, knock-in reporter) PMID:24194600
- Pskh1: (TS28, knock-in reporter) PMID:24194600
- Ptms: (TS28, knock-in reporter) PMID:24194600
- Phpt1: (TS22, immunohistochemistry) PMID:19396692
- Has2: (TS25, immunohistochemistry) PMID:24057227
- Bbs7: (TS28, knock-in reporter) PMID:24194600
- Slc43a3: (TS28, knock-in reporter) PMID:24194600
- Hmga2: (TS25, RNA in situ) PMID:9824208
- Papss2: (TS21, RNA in situ) PMID:17436279; (TS24, RNA in situ) PMID:17436279; 1 more
- Tmed3: (TS28, knock-in reporter) PMID:24194600
- Col5a2: (TS23, RNA in situ) PMID:7813775
- Rxra: (TS20, immunohistochemistry) PMID:18282814
- Cmtr2: (TS28, knock-in reporter) PMID:24194600
- Bloc1s2: (TS28, knock-in reporter) PMID:24194600
- Sort1: (TS28, knock-in reporter) PMID:24194600
- Dmac2l: (TS28, knock-in reporter) PMID:24194600
- Papss1: (TS21, RNA in situ) PMID:17436279
- Tprn: (TS28, knock-in reporter) PMID:24194600
- Mfsd8: (TS28, knock-in reporter) PMID:24194600
- Nub1: (TS28, knock-in reporter) PMID:24194600
- Cdc42: (TS28, knock-in reporter) PMID:24194600
- Fzr1: (TS28, knock-in reporter) PMID:24194600
- Il6st: (TS28, knock-in reporter) PMID:24194600
- F2rl1 (F2R like trypsin receptor 1): (TS28, RT-PCR) PMID:20152175
- Gli3: (TS24, RNA in situ) PMID:19815519
- Kars1: (TS28, knock-in reporter) PMID:24194600
- Peg10: (TS22, RNA in situ) PMID:15716091
- Pes1: (TS28, knock-in reporter) PMID:24194600
- Pde8a: (TS28, knock-in reporter) PMID:24194600
- Aldoa: (TS28, knock-in reporter) PMID:24194600
- Zfp449 (zinc finger protein 449): (TS26, immunohistochemistry) PMID:25546433; (TS28, RT-PCR) PMID:25546433
- Cab39l: (TS28, knock-in reporter) PMID:24194600
- Actr5: (TS28, knock-in reporter) PMID:24194600
- Has1: (TS28, knock-in reporter) PMID:24194600; (TS25, immunohistochemistry) PMID:24057227
- Mcrs1: (TS28, knock-in reporter) PMID:24194600
- Atf3: (TS28, knock-in reporter) PMID:24194600
- Ap1g1: (TS28, knock-in reporter) PMID:24194600
- P3h2: (TS28, RT-PCR) PMID:19652424
- Pfdn5: (TS28, knock-in reporter) PMID:24194600
- Arhgef10: (TS28, knock-in reporter) PMID:24194600
- Ankib1: (TS28, knock-in reporter) PMID:24194600
- Dhx30: (TS28, knock-in reporter) PMID:24194600
- Hibadh: (TS28, knock-in reporter) PMID:24194600
- Abhd8: (TS28, knock-in reporter) PMID:24194600
- Prickle1: (TS22, RNA in situ) PMID:16487141; (TS25, RNA in situ) PMID:16487141; 2 more
- Epb41l1: (TS28, knock-in reporter) PMID:24194600
- Ing2: (TS28, knock-in reporter) PMID:24194600
- Tomm6: (TS28, knock-in reporter) PMID:24194600
- Nos1ap: (TS28, knock-in reporter) PMID:24194600
- Ntn4 (netrin 4): (TS28, knock-in reporter) PMID:24194600
- Ccdc28a: (TS28, knock-in reporter) PMID:24194600
- Sema4d: (TS28, knock-in reporter) PMID:24194600
- Pip5k1c: (TS28, knock-in reporter) PMID:24194600
- Gna13: (TS28, knock-in reporter) PMID:24194600
- Nrbp2: (TS28, knock-in reporter) PMID:24194600
- Pcsk5: (TS22, RNA in situ) PMID:16354705
- Wnk1: (TS23, RNA in situ) PMID:21267068
- Mex3b: (TS28, knock-in reporter) PMID:24194600
- Ccn2 (cellular communication network factor 2): (TS22, RNA in situ) PMID:12712324; (TS26, RNA in situ) PMID:12712324; 1 more
- Cyb5d2 (cytochrome b5 domain containing 2): (TS28, knock-in reporter) PMID:24194600
- Cux1: (TS21, RNA in situ) PMID:8840273
- Gclc: (TS24, immunohistochemistry) PMID:11933164
- Trim39: (TS28, knock-in reporter) PMID:24194600
- Bcl7b (B cell CLL/lymphoma 7B): (TS28, knock-in reporter) PMID:24194600
- Jup: (TS28, knock-in reporter) PMID:24194600
- Commd9: (TS28, knock-in reporter) PMID:24194600
- Ap4e1: (TS28, knock-in reporter) PMID:24194600
- Mrpl51: (TS28, knock-in reporter) PMID:24194600
- Tex2 (testis expressed gene 2): (TS28, knock-in reporter) PMID:24194600
- Foxc2: (TS21, RNA in situ) PMID:8325367; (TS20, RNA in situ) PMID:9545561; 1 more
- Stk38: (TS28, knock-in reporter) PMID:24194600
- Bmpr2: (TS24, RNA in situ) PMID:9303341
- Ndrg2: (TS22, immunohistochemistry) PMID:16520977; (TS25, immunohistochemistry) PMID:16520977
- Btrc: (TS28, knock-in reporter) PMID:24194600
- Zfp422: (TS21, immunohistochemistry) PMID:12489153; (TS21, immunohistochemistry) PMID:12952191; 5 more
- Irx1: (TS28, knock-in reporter) PMID:24194600
- Aff2: (TS21, RNA in situ) PMID:12079280
- Nr6a1: (TS28, knock-in reporter) PMID:24194600
- Fbn1: (TS21, RNA in situ) PMID:7744963; (TS24, RNA in situ) PMID:7744963
- Enpp2: (TS26, RNA in situ) PMID:10473125; (TS22, RNA in situ) PMID:10473125; 2 more
- Zfp961: (TS28, knock-in reporter) PMID:24194600
- Smoc2: (TS28, knock-in reporter) PMID:24194600
- Btbd3: (TS28, knock-in reporter) PMID:24194600
- Cd55: (TS28, knock-in reporter) PMID:24194600
- Srp9: (TS28, knock-in reporter) PMID:24194600
- F2rl2: (TS24, RNA in situ) PMID:15457341; (TS23, RNA in situ) PMID:15457341
- Mepce: (TS28, knock-in reporter) PMID:24194600
- Ano8: (TS21, RNA in situ) PMID:19059364; (TS26, RNA in situ) PMID:19059364
- Adm: (TS24, immunohistochemistry) PMID:9724050
- Gabarapl2: (TS28, knock-in reporter) PMID:24194600
- Gdf10: (TS28, RNA in situ) PMID:39307303
- Anapc13: (TS28, knock-in reporter) PMID:24194600
- Rnf25: (TS28, knock-in reporter) PMID:24194600
- Lrrfip1: (TS28, knock-in reporter) PMID:24194600
- Smoc1: (TS28, knock-in reporter) PMID:24194600
- Rexo2: (TS28, knock-in reporter) PMID:24194600
- Chic2 (cysteine-rich hydrophobic domain 2): (TS28, knock-in reporter) PMID:24194600
- Ppp1r26: (TS28, knock-in reporter) PMID:24194600
- Pde4dip (phosphodiesterase 4D interacting protein (myomegalin)): (TS28, knock-in reporter) PMID:24194600
- Iqgap2: (TS23, RNA in situ) PMID:15457341; (TS22, RNA in situ) PMID:15457341; 3 more
- Adamts7: (TS23, immunohistochemistry) PMID:19487464; (TS25, immunohistochemistry) PMID:19487464
- Vhl: (TS21, RNA in situ) PMID:8521303
- Usp3: (TS28, knock-in reporter) PMID:24194600
- Ccnt2: (TS28, knock-in reporter) PMID:24194600
- Stx18: (TS28, knock-in reporter) PMID:24194600
- Ppt2: (TS28, knock-in reporter) PMID:24194600
- Idh1: (TS22, RNA in situ) PMID:17626619
- Cacng4 (calcium channel, voltage-dependent, gamma subunit 4): (TS28, knock-in reporter)
- Emilin2 (elastin microfibril interfacer 2): (TS28, RT-PCR) PMID:14996434
- Polr2h: (TS28, knock-in reporter) PMID:24194600
- Sart1: (TS28, knock-in reporter) PMID:24194600
- G3bp1: (TS28, knock-in reporter) PMID:24194600
- Cenpo: (TS28, knock-in reporter) PMID:24194600
- Lrp1: (TS23, RNA in situ) PMID:7514554; (TS28, knock-in reporter) PMID:24194600
- Cldn12: (TS28, knock-in reporter) PMID:24194600
- Oprk1: (TS25, RNA in situ) PMID:9502813
- Sun2: (TS28, knock-in reporter) PMID:24194600
- Arf6: (TS21, RNA in situ) PMID:21069828
- Lpar1: (TS28, knock-in reporter) PMID:24194600
- Acadm: (TS28, knock-in reporter) PMID:24194600
- Nek7: (TS28, knock-in reporter) PMID:24194600
- Snx18: (TS28, knock-in reporter) PMID:24194600
- Jam2: (TS28, knock-in reporter) PMID:24194600
- Ctnnbip1: (TS28, knock-in reporter) PMID:24194600
- Rab11fip5: (TS28, knock-in reporter) PMID:24194600
- Atxn3: (TS24, immunohistochemistry) PMID:15233999
- Sorl1: (TS28, knock-in reporter) PMID:24194600
- Abhd15: (TS28, knock-in reporter) PMID:24194600
- Cytl1: (TS28, RT-PCR) PMID:17644814; (TS28, RT-PCR) PMID:32736681
- Ptcd3: (TS28, knock-in reporter) PMID:24194600
- Stox2: (TS28, knock-in reporter) PMID:24194600
- Ecrg4: (TS28, RT-PCR) PMID:21349154
- Clpx: (TS28, knock-in reporter) PMID:24194600
- Snai1: (TS20, RNA in situ) PMID:1483390; (TS23, immunohistochemistry) PMID:16568079; 1 more
- Katnb1: (TS28, knock-in reporter) PMID:24194600
- Fbxo11: (TS28, knock-in reporter) PMID:24194600
- Tgfbr1: (TS21, immunohistochemistry) PMID:9879710; (TS23, immunohistochemistry) PMID:9879710; 3 more
- Mmrn1: (TS28, RT-PCR) PMID:14996434
- Chpf: (TS26, RT-PCR) PMID:17145758
- Dnajc14: (TS28, knock-in reporter) PMID:24194600
- Grb7: (TS22, immunohistochemistry) PMID:39343875
- Elk3: (TS24, RNA in situ) PMID:11287193
- Rab3ip (RAB3A interacting protein): (TS28, knock-in reporter) PMID:24194600
- Cyp2u1 (cytochrome P450, family 2, subfamily u, polypeptide 1): (TS28, knock-in reporter) PMID:24194600
- Prelp: (TS28, western) PMID:11731272; (TS25, RNA in situ) PMID:11731272; 3 more
- Krit1: (TS22, RNA in situ) PMID:12204286
- Top3a: (TS28, knock-in reporter) PMID:24194600
- Bzw2: (TS28, knock-in reporter) PMID:24194600
- Mdk: (TS24, immunohistochemistry) PMID:7867507; (TS22, immunohistochemistry) PMID:7867507
- Odc1: (TS28, knock-in reporter) PMID:24194600
- Rdx: (TS28, knock-in reporter) PMID:24194600
- Tmem222: (TS28, knock-in reporter) PMID:24194600
- Dbn1: (TS28, knock-in reporter) PMID:24194600
- Macir: (TS28, knock-in reporter) PMID:24194600
- Runx2: (TS20, RNA in situ) PMID:10213384
- Has3: (TS25, immunohistochemistry) PMID:24057227
- Adck2: (TS28, knock-in reporter) PMID:24194600
- Rer1: (TS28, knock-in reporter) PMID:24194600
- Fndc5: (TS28, RT-PCR) PMID:34650969
- Erg: (TS28, immunohistochemistry) PMID:21060730
- Lpar4: (TS28, knock-in reporter) PMID:24194600
- Zfp420: (TS28, knock-in reporter) PMID:24194600
- Eif4h: (TS28, knock-in reporter) PMID:24194600
- Emc10: (TS28, knock-in reporter) PMID:24194600
- Myorg: (TS28, knock-in reporter) PMID:24194600
- Eif1b (eukaryotic translation initiation factor 1B): (TS28, knock-in reporter) PMID:24194600
- Fbln2: (TS21, RNA in situ) PMID:8850569
- Gdf11: (TS28, knock-in reporter) PMID:24194600
- Atp2a2: (TS28, knock-in reporter) PMID:24194600
- Atg3 (autophagy related 3): (TS28, knock-in reporter) PMID:24194600
- Fbxl20: (TS28, knock-in reporter) PMID:24194600
- Nr2c2: (TS28, knock-in reporter) PMID:24194600
- Cdc14a: (TS28, knock-in reporter) PMID:24194600
- Foxl1: (TS20, RNA in situ) PMID:8674414
- Fam20c: (TS28, RNA in situ) PMID:20644212; (TS28, immunohistochemistry) PMID:20644212
- Pias1: (TS23, immunohistochemistry) PMID:17440973
- Shc4: (TS22, immunohistochemistry) PMID:21117147; (TS23, immunohistochemistry) PMID:21117147
- Sirt3: (TS28, knock-in reporter) PMID:24194600
- Enpp5: (TS28, knock-in reporter) PMID:24194600
- Pdpn: (TS28, knock-in reporter) PMID:24194600
- Rab4a: (TS28, knock-in reporter) PMID:24194600
- Slc16a3: (TS28, knock-in reporter) PMID:24194600
- Dnajc7: (TS28, knock-in reporter) PMID:24194600
- Tlk1 (tousled-like kinase 1): (TS28, knock-in reporter) PMID:24194600
- Fgf2: (TS28, knock-in reporter) PMID:24194600; (TS22, RNA in situ) PMID:16123981
- Rrm1: (TS28, knock-in reporter) PMID:24194600
- C1qtnf3: (TS28, knock-in reporter) PMID:24194600
- Ric8b: (TS28, knock-in reporter) PMID:24194600
- Rbm4b: (TS28, knock-in reporter) PMID:24194600
- Slc46a3 (solute carrier family 46, member 3): (TS28, knock-in reporter) PMID:24194600
- Prkcsh: (TS28, knock-in reporter) PMID:24194600
- Slc1a3: (TS28, knock-in reporter) PMID:24194600
- Tpgs2: (TS28, knock-in reporter) PMID:24194600
- Zfp346: (TS28, knock-in reporter) PMID:24194600
- Sdc4: (TS28, knock-in reporter) PMID:24194600
- Klhdc7a: (TS28, knock-in reporter) PMID:24194600
- Adcy3: (TS23, immunohistochemistry) PMID:28122017; (TS21, immunohistochemistry) PMID:28122017; 3 more
- Pard6a: (TS28, knock-in reporter) PMID:24194600
- Zfp871: (TS28, knock-in reporter) PMID:24194600
- Plekha3 (pleckstrin homology domain containing A3): (TS28, knock-in reporter) PMID:24194600
- Sox5 (SRY (sex determining region Y)-box 5): (TS20, RNA in situ) PMID:9755172
- Rbl2: (TS28, knock-in reporter) PMID:24194600
- Inppl1 (inositol polyphosphate phosphatase-like 1): (TS23, RNA in situ) PMID:10610720
- Rpl7l1: (TS28, knock-in reporter) PMID:24194600
- Tmtc3: (TS28, knock-in reporter) PMID:24194600
- Junb: (TS28, knock-in reporter) PMID:24194600
- Pacsin2: (TS28, knock-in reporter) PMID:24194600
- Nme1: (TS22, knock-in reporter) PMID:12848338
- Flywch1: (TS28, knock-in reporter) PMID:24194600
- Rexo4: (TS28, knock-in reporter) PMID:24194600
- Carf: (TS28, knock-in reporter) PMID:24194600
- Yaf2: (TS21, RNA in situ) PMID:14557078
- Tor1aip1: (TS28, knock-in reporter) PMID:24194600
- Yod1: (TS28, knock-in reporter) PMID:24194600
- Vps37d: (TS28, knock-in reporter) PMID:24194600
- Mrpl18: (TS28, knock-in reporter) PMID:24194600
- Abcb10: (TS21, RNA in situ) PMID:10835348
- Nptn: (TS28, knock-in reporter) PMID:24194600
- Ndufv1: (TS28, knock-in reporter) PMID:24194600
- Atad3a: (TS24, western) PMID:36000457; (TS27, western) PMID:36000457
- 4933427D14Rik: (TS28, knock-in reporter) PMID:24194600
- Pank3 (pantothenate kinase 3): (TS28, knock-in reporter) PMID:24194600
- Hsf1: (TS28, knock-in reporter) PMID:24194600
- Chlsn: (TS28, knock-in reporter) PMID:24194600
- Pfdn6: (TS28, knock-in reporter) PMID:24194600
- Colec11: (TS21, immunohistochemistry) PMID:21258343
- Sipa1l1 (signal-induced proliferation-associated 1 like 1): (TS28, knock-in reporter) PMID:24194600
- Lpp: (TS28, knock-in reporter) PMID:24194600
- Nf2: (TS23, immunohistochemistry) PMID:8930405
- Timm22: (TS28, knock-in reporter) PMID:24194600
- Bmpr1b: (TS20, RNA in situ) PMID:7750489
- Ptn (pleiotrophin): (TS22, immunohistochemistry) PMID:7867507; (TS24, immunohistochemistry) PMID:7867507
- Zdhhc24: (TS28, knock-in reporter) PMID:24194600
- Enox1 (ecto-NOX disulfide-thiol exchanger 1): (TS28, knock-in reporter) PMID:24194600
- Parp8: (TS28, knock-in reporter) PMID:24194600
- Mapk3: (TS26, immunohistochemistry) PMID:22049074
- Ino80d: (TS28, knock-in reporter) PMID:24194600
- Snapc1: (TS28, knock-in reporter) PMID:24194600
- Mmp16: (TS28, knock-in reporter) PMID:24194600
- Pon2 (paraoxonase 2): (TS28, knock-in reporter) PMID:24194600
- Ylpm1 (YLP motif containing 1): (TS28, knock-in reporter) PMID:24194600
- Zmiz2: (TS28, knock-in reporter) PMID:24194600
- Cct4: (TS28, knock-in reporter) PMID:24194600
- Chpf2: (TS26, RT-PCR) PMID:17145758
- Grb14: (TS22, immunohistochemistry) PMID:39343875
- Zfyve21: (TS28, knock-in reporter) PMID:24194600
- Trib2: (TS28, knock-in reporter) PMID:24194600
- Mir455: (TS24, RNA in situ) PMID:31508417
- Col15a1: (TS26, immunohistochemistry) PMID:11827796; (TS27, immunohistochemistry) PMID:11827796; 1 more
- Bbs4: (TS28, knock-in reporter) PMID:24194600
- Epc1: (TS25, immunohistochemistry) PMID:17192267
- Fgf9 (fibroblast growth factor 9): (TS28, knock-in reporter) PMID:24194600; (TS22, RNA in situ) PMID:16123981
- Ap3s2: (TS28, knock-in reporter) PMID:24194600
- Prdm9 (PR domain containing 9): (TS21, immunohistochemistry) PMID:32000999
- Ihh: (TS23, RT-PCR) PMID:25107907; (TS22, RT-PCR) PMID:19906842; 1 more
- Afg2a: (TS28, knock-in reporter) PMID:24194600
- Thada: (TS28, knock-in reporter) PMID:24194600
- Tmem14a: (TS28, knock-in reporter) PMID:24194600
- Itgb8: (TS28, knock-in reporter) PMID:24194600
- Dnajc30: (TS28, knock-in reporter) PMID:24194600
- Slk: (TS22, knock-in reporter) PMID:24868594
- Siah2: (TS25, RNA in situ) PMID:8404535
- Bmp2: (TS23, RT-PCR) PMID:25107907
- Tgfb3: (TS23, RNA in situ) PMID:1723948
- Sox6: (TS20, RNA in situ) PMID:9755172; (TS20, RNA in situ) PMID:16462943; 1 more
- Ucma: (TS28, knock-in reporter) PMID:22155508; (TS27, knock-in reporter) PMID:22155508; 1 more
- Ints12: (TS28, knock-in reporter) PMID:24194600
- Elof1: (TS28, knock-in reporter) PMID:24194600
- Psmd5: (TS28, knock-in reporter) PMID:24194600
- Erc1: (TS28, knock-in reporter) PMID:24194600
- Nr1d1: (TS28, knock-in reporter) PMID:24194600
- Pptc7: (TS28, knock-in reporter) PMID:24194600
- Mettl22: (TS28, knock-in reporter) PMID:24194600
- Tada1: (TS28, knock-in reporter) PMID:24194600
- 1700088E04Rik: (TS28, knock-in reporter) PMID:24194600
- Fbxo30: (TS28, knock-in reporter) PMID:24194600
- Zfp830: (TS28, knock-in reporter) PMID:24194600
- Bhlhe40: (TS28, knock-in reporter) PMID:24194600
- Fmnl3: (TS28, knock-in reporter) PMID:24194600
- Rft1: (TS28, knock-in reporter) PMID:24194600
- Atl2: (TS28, knock-in reporter) PMID:24194600
- Acsm2: (TS28, knock-in reporter) PMID:24194600
- Strn4: (TS28, knock-in reporter) PMID:24194600
- Daam2: (TS28, knock-in reporter) PMID:24194600
- Lypla1: (TS28, knock-in reporter) PMID:24194600
- Pold2 (polymerase (DNA directed), delta 2, regulatory subunit): (TS28, knock-in reporter) PMID:24194600
- Ube2m: (TS28, knock-in reporter) PMID:24194600
- Rab36 (RAB36, member RAS oncogene family): (TS28, knock-in reporter) PMID:24194600
- Fbn2: (TS21, RNA in situ) PMID:7744963; (TS24, RNA in situ) PMID:7744963
- Abca1: (TS28, knock-in reporter) PMID:24194600
- Foxo1: (TS28, knock-in reporter) PMID:24194600
- Tnpo2: (TS28, knock-in reporter) PMID:24194600
- Smad9: (TS24, knock-in reporter) PMID:16765933
- Rab23: (TS28, knock-in reporter) PMID:24194600
- Tmprss2: (TS28, RT-PCR) PMID:20152175
- Ppip5k2: (TS28, knock-in reporter) PMID:24194600
- Csgalnact2: (TS26, RT-PCR) PMID:17145758
- Klhdc2: (TS28, knock-in reporter) PMID:24194600
- Wdr36: (TS28, knock-in reporter) PMID:24194600
- Mars2: (TS28, knock-in reporter) PMID:24194600
- Dync1i2: (TS21, RNA in situ) PMID:10049579
- Rgp1: (TS28, knock-in reporter) PMID:24194600
- Smo: (TS24, RNA in situ) PMID:19815519
- Aqp11: (TS28, knock-in reporter) PMID:24194600
- Arf1: (TS28, knock-in reporter) PMID:24194600
- Spint2: (TS28, RT-PCR) PMID:20152175
- Tspan11: (TS28, knock-in reporter) PMID:24194600
- Acsf2 (acyl-CoA synthetase family member 2): (TS28, knock-in reporter) PMID:24194600
- Fam120b: (TS28, knock-in reporter) PMID:24194600
- Erap1: (TS28, knock-in reporter)
- Furin: (TS28, knock-in reporter) PMID:24194600
- Sox9: (TS27, immunohistochemistry) PMID:22046352; (TS28, RT-PCR) PMID:30979723; 8 more
- Wls (wntless WNT ligand secretion mediator): (TS21, RNA in situ) PMID:20549736; (TS22, RNA in situ) PMID:20549736
- Ano10: (TS26, RNA in situ) PMID:19059364
- R3hcc1l: (TS28, knock-in reporter) PMID:24194600
- Pkd2: (TS21, RNA in situ) PMID:10781953; (TS23, RNA in situ) PMID:10781953
- Stx16: (TS28, knock-in reporter) PMID:24194600
- Ctdsp1: (TS28, knock-in reporter) PMID:24194600
- Cep126: (TS28, knock-in reporter) PMID:24194600
- Iqgap1: (TS22, RNA in situ) PMID:15457341; (TS23, RNA in situ) PMID:15457341; 3 more
- Mtmr3: (TS28, knock-in reporter) PMID:24194600
- Tspan18: (TS28, knock-in reporter) PMID:24194600
- Asb8: (TS28, knock-in reporter) PMID:24194600
- Rdh1: (TS22, RNA in situ) PMID:11562362
- Spint1: (TS28, RT-PCR) PMID:20152175
- Shf: (TS28, knock-in reporter) PMID:24194600
- Dnhd1: (TS28, knock-in reporter) PMID:24194600
- Rhbdf1: (TS28, knock-in reporter) PMID:24194600
- Ints10: (TS28, knock-in reporter) PMID:24194600
- Nid1: (TS25, immunohistochemistry) PMID:12243745
- Ubp1: (TS28, knock-in reporter) PMID:24194600
- Ror2: (TS21, knock-in reporter) PMID:10700182; (TS23, immunohistochemistry) PMID:22128168
- Dennd2d: (TS28, knock-in reporter) PMID:24194600
- Stk26: (TS28, knock-in reporter) PMID:24194600; (TS23, immunohistochemistry) PMID:34518307
- Abca3: (TS28, knock-in reporter) PMID:24194600
- Mylip: (TS28, knock-in reporter) PMID:24194600
- Aebp1: (TS23, immunohistochemistry) PMID:11438679
- Ginm1: (TS28, knock-in reporter) PMID:24194600
- Irak2: (TS28, knock-in reporter) PMID:24194600
- Primpol: (TS28, knock-in reporter) PMID:24194600
- Trpm7: (TS28, knock-in reporter) PMID:24194600
- Serpinf1: (TS28, knock-in reporter) PMID:24194600
- Ift74: (TS28, knock-in reporter) PMID:24194600
- Pigq: (TS28, knock-in reporter) PMID:24194600
- Fstl1 (follistatin-like 1): (TS28, knock-in reporter) PMID:24194600
- Tgfbi: (TS20, RNA in situ) PMID:12963107; (TS22, RNA in situ) PMID:10913330; 1 more
- Pcgf1: (TS28, knock-in reporter) PMID:24194600
- Alg14: (TS28, knock-in reporter) PMID:24194600
- Dnaja4: (TS28, knock-in reporter) PMID:24194600
- Mmgt2: (TS28, knock-in reporter) PMID:24194600
- Stra6: (TS20, RNA in situ) PMID:9203140
- Csgalnact1: (TS26, RT-PCR) PMID:17145758
- Dbr1 (debranching RNA lariats 1): (TS28, knock-in reporter) PMID:24194600
- Tmx2: (TS28, knock-in reporter) PMID:24194600
- Synrg: (TS28, knock-in reporter) PMID:24194600
- Pigh: (TS28, knock-in reporter) PMID:24194600
- Mettl16: (TS28, knock-in reporter) PMID:24194600
- H1f10: (TS28, knock-in reporter) PMID:24194600
- Tox3: (TS28, knock-in reporter) PMID:24194600
- Meis1: (TS28, knock-in reporter) PMID:24194600
- Vezt: (TS28, knock-in reporter) PMID:24194600
- Fam217b: (TS28, knock-in reporter) PMID:24194600
- Snorc: (TS28, knock-in reporter) PMID:24194600; (TS24, RNA in situ) PMID:21624478
- Usp22: (TS28, knock-in reporter) PMID:24194600
- Zfp185: (TS28, RT-PCR) PMID:8828036; (TS27, northern) PMID:8828036
- Rnaset2b: (TS28, knock-in reporter) PMID:24194600
- Mybl2: (TS23, RNA in situ) PMID:8808690
- Nid2: (TS22, RNA in situ) PMID:12243745; (TS25, immunohistochemistry) PMID:12243745; 1 more
- Epas1: (TS28, knock-in reporter) PMID:24194600
- Tspan8: (TS22, RNA in situ) PMID:15556938
- Eps8 (EGFR pathway substrate 8): (TS24, RNA in situ) PMID:14565974
- Tbc1d4: (TS28, knock-in reporter) PMID:24194600
- Ncbp3: (TS28, knock-in reporter) PMID:24194600
- Csnk2a1: (TS23, RNA in situ) PMID:8184654; (TS23, immunohistochemistry) PMID:8184654
- Rnf186: (TS28, knock-in reporter) PMID:24194600
- Emilin1: (TS28, RT-PCR) PMID:14996434
- Col9a2: (TS28, knock-in reporter) PMID:24194600
- Sfxn5: (TS28, knock-in reporter) PMID:24194600
- Alg10: (TS28, knock-in reporter) PMID:24194600
- Snapin: (TS28, knock-in reporter) PMID:24194600
- Itga2: (TS23, RNA in situ) PMID:7521231; (TS24, immunohistochemistry) PMID:7521231; 1 more
- Snx3: (TS28, knock-in reporter) PMID:24194600
- Ctf1: (TS21, immunohistochemistry) PMID:8625793; (TS23, immunohistochemistry) PMID:8625793
- Rbm22 (RNA binding motif protein 22): (TS28, knock-in reporter) PMID:24194600
- Abitram: (TS28, knock-in reporter) PMID:24194600
- Adh5: (TS28, knock-in reporter) PMID:24194600
- Whamm: (TS28, knock-in reporter) PMID:24194600
- Pip4k2c: (TS28, knock-in reporter) PMID:24194600
- Nfatc4: (TS28, knock-in reporter) PMID:24194600
- Wdr12 (WD repeat domain 12): (TS28, knock-in reporter) PMID:24194600
- Dag1: (TS20, RNA in situ) PMID:8589441; (TS23, RNA in situ) PMID:8589441
- Mks1: (TS23, RNA in situ) PMID:16415886
- Bmp6 (bone morphogenetic protein 6): (TS27, RNA in situ) PMID:2481605; (TS25, RNA in situ) PMID:2481605; 1 more
- Nudt5: (TS28, knock-in reporter) PMID:24194600
- Ppard (peroxisome proliferator activator receptor delta): (TS28, knock-in reporter)
- Mlh1: (TS28, knock-in reporter) PMID:24194600
- Sars1 (seryl-tRNA synthetase 1): (TS28, knock-in reporter) PMID:24194600
- Pdzd8: (TS28, knock-in reporter) PMID:24194600
- Tmco6: (TS28, knock-in reporter) PMID:24194600
- B830012L14Rik: (TS21, RNA in situ) PMID:21706278
- Ap1ar: (TS28, knock-in reporter) PMID:24194600
- Palld: (TS20, RNA in situ) PMID:18924229; (TS22, RNA in situ) PMID:18924229
- Fgfrl1: (TS25, RNA in situ) PMID:12813049
- Brk1: (TS28, knock-in reporter) PMID:20861187
- Adora1 (adenosine A1 receptor): (TS28, knock-in reporter) PMID:24194600
- Ipo8: (TS28, knock-in reporter) PMID:24194600
- Hottip: (TS24, RNA in situ) PMID:31508417
- Nacc1 (nucleus accumbens associated 1, BEN and BTB (POZ) domain containing): (TS24, immunohistochemistry) PMID:23922682
- Arpc5l (actin related protein 2/3 complex, subunit 5-like): (TS28, knock-in reporter) PMID:24194600
- Nfat5: (TS28, knock-in reporter) PMID:24194600
- Trib1: (TS28, knock-in reporter) PMID:24194600
- Zbtb4: (TS28, knock-in reporter) PMID:24194600
- Tatdn2: (TS28, knock-in reporter) PMID:24194600
- Ext2: (TS21, RNA in situ) PMID:10878610; (TS24, RNA in situ) PMID:10878610
- Trappc2b: (TS28, knock-in reporter) PMID:24194600
- Sdhaf1: (TS28, knock-in reporter) PMID:24194600
- Cul4a: (TS28, knock-in reporter) PMID:24194600
- Utrn: (TS23, RNA in situ) PMID:8589441; (TS20, RNA in situ) PMID:7731967; 1 more
- Hnrnpab: (TS28, knock-in reporter) PMID:24194600
- Mthfd1 (methylenetetrahydrofolate dehydrogenase (NADP+ dependent), methenyltetrahydrofolate cyclohydrolase, formyltetrahydrofolate synthase): (TS28, knock-in reporter) PMID:24194600
- Col4a3: (TS28, knock-in reporter) PMID:24194600
- Col4a5: (TS28, knock-in reporter) PMID:24194600
- Ptprv: (TS22, immunohistochemistry) PMID:15042706; (TS28, northern) PMID:15042706; 1 more
- Tlcd5: (TS28, knock-in reporter) PMID:24194600
- Mogs: (TS28, knock-in reporter) PMID:24194600
- Isca1: (TS28, knock-in reporter) PMID:24194600
- Gosr2 (golgi SNAP receptor complex member 2): (TS28, knock-in reporter) PMID:24194600
- Ube2o: (TS28, knock-in reporter) PMID:24194600
- Grcc10: (TS28, knock-in reporter) PMID:24194600
- Pibf1: (TS28, knock-in reporter) PMID:24194600
- Comt: (TS28, knock-in reporter) PMID:24194600
- Ctso: (TS28, knock-in reporter) PMID:24194600
- Zfpl1: (TS28, knock-in reporter) PMID:24194600
- Mtfr2: (TS23, RT-PCR) PMID:20568109
- Scamp5: (TS28, knock-in reporter) PMID:24194600
- Tnfrsf1a: (TS28, knock-in reporter) PMID:24194600
- Kif21a (kinesin family member 21A): (TS28, knock-in reporter) PMID:24194600
- Abcg8 (ATP binding cassette subfamily G member 8): (TS28, knock-in reporter) PMID:24194600
- Xpnpep3 (X-prolyl aminopeptidase 3, mitochondrial): (TS28, knock-in reporter) PMID:24194600
- Aff1: (TS25, RNA in situ) PMID:9365243
- Nsd3: (TS28, knock-in reporter) PMID:24194600
